# PT-630

Organism: Homo sapiens
Source: Probes & Drugs

Targets (5):
- DPP4 (dipeptidyl peptidase 4): biochemical pActivity 7.09
- DPP7 (dipeptidyl peptidase 7): biochemical pActivity 4.92
- DPP8 (dipeptidyl peptidase 8): biochemical pActivity 4.58; cellular pActivity 7.96
- DPP9 (dipeptidyl peptidase 9): biochemical pActivity 4.89; cellular pActivity 8.59
- FAP (fibroblast activation protein alpha): biochemical pActivity 5.39
